# increased channel response threshold

Organism: Mus musculus
Source: Mouse Genome Informatics, Mammalian Phenotype annotations of single-gene genotypes

increase in the value at which a stimulus first elicits a recordable response recorded from ion channels

Genes whose perturbation gives this phenotype (2):
- Cacna1e (calcium channel, voltage-dependent, R type, alpha 1E subunit): Cacna1e<tm1.1Beck>/Cacna1e<tm1.1Beck> PMID:12154172
- Cacna2d1 (calcium channel, voltage-dependent, alpha2/delta subunit 1): Cacna2d1<tm1Aschw>/Cacna2d1<tm1Aschw> PMID:19429829

Identifier: MP:0003489
Parent terms: is a abnormal channel response threshold
